Organism: Homo sapiens
Source: Gene Ontology annotations
Aspect: biological process
Evidence codes: IBA biological aspect of ancestor; IDA direct assay; ISS sequence or structural similarity

Genes annotated directly (2):
- COMT (catechol-O-methyltransferase): involved in, IDA PMID:11559542; IDA PMID:15645182; IDA PMID:21846718; IBA
- LRTOMT (leucine rich transmembrane and O-methyltransferase domain containing): involved in, IBA; ISS PMID:18794526

Further genes annotated to more specific terms (6):
- MAOA (monoamine oxidase A)
- SULT1A3 (sulfotransferase family 1A member 3)
- ALDH2 (aldehyde dehydrogenase 2 family member)
- SULT1A1 (sulfotransferase family 1A member 1)
- MAOB (monoamine oxidase B)
- DBH (dopamine beta-hydroxylase)

GO term: catecholamine catabolic process
The chemical reactions and pathways resulting in the breakdown of any of a group of physiologically important biogenic amines that possess a catechol (3,4-dihydroxyphenyl) nucleus and are derivatives of 3,4-dihydroxyphenylethylamine.
Identifier: GO:0042424
Synonyms: catecholamine breakdown; catecholamine catabolism; catecholamine degradation
Parent terms: is a catecholamine metabolic process; is a catechol-containing compound catabolic process; is a biogenic amine catabolic process
Child terms with annotated genes: dopamine catabolic process (8)
